eggshell
Homo sapiens, Harmonizome dataset TISSUES Text-mining Tissue Protein Expression Evidence Scores

The hard exterior covering of an egg. (BRENDA Tissue and Enzyme Source Ontology, BTO_0001716)

Set type: tissue
Association: protein-tissue associations from automated text-mining of biomedical literature
Measurement: association by text-mining

Genes (179):
CALB1, EDIL3, MEPE, SDF4, MGAM, BPIFA1, GPR162, SPP1, SLC25A19, LYZ, B3GALT6, EGFR, DNAH8, RPTOR, TMEM132D, RAD9A, WDR72, LXN, GTF2H1, PPCDC, B3GAT3, DNAH12, DNAH14, CHRFAM7A, CNGB1,
PTH, ASNS, CPOX, DNAH5, ALPG, TSPAN2, ALPL, ALPP, ALB, RASAL1, TCIRG1, SLCO1B3, REG1A, DNAH9, TYR, RARRES1, DYNC1H1, ABCB7, PRLHR, FBF1, DBF4, GADD45G, SH3RF1, SLC26A9, CDC45,
DRD1, WASH7P, SLCO1C1, WASHC1, WASH6P, PPT2, TMPRSS13, GALNT1, MMP23B, RPE, SCNN1D, TUBA1C, GPC4, RECQL4, PCDH15, OPHN1, PHEX, SPARCL1, MCM6, TNKS2, SCNN1A, SPAG1, GRB14, PLCZ1, TRPV6,
CCDC34, ENTPD8, SLCO1A2, MECOM, F2, RP9, LSM4, FZD3, SIAE, KLF10, GGN, LBP, ATP11A, CLCN2, CSN1S1, FECH, SEMA6A, CDC27, FGFBP1, REV1, BPI, SPO11, CALCA, ENTPD3, DFFB,
AP1AR, HPCA, ACP3, GHR, TCF21, MRC1, GPX5, GPX4, AHR, KRT81, BAGE2, SUMO1, GPX1, PPCS, PTCH2, ACAA1, GOT2, SH2B3, THBS4, NOTUM, TLE1, CA2, TGM2, PTPN2, GNAS,
RAD52, PIGY, CLCN5, ZP1, HM13, PAF1, CA10, USP9X, SCNN1B, NOTCH1, KRT86, BGLAP, LRP8, GOT1, ZNF185, ANXA1, CUX1, NEXN, SEMA6C, CRYGD, NGDN, ZP4, KCNAB2, NPAT, FGF23,
PDCL, ENTPD1, LARGE1, GK, MSH6, ATP2B1, CTSL, COASY, VDR, ESR1, IFITM2, MANBA, ANXA6, SOD2, CAT, IDS, DKK3, SCNN1G, PCSK7, SP3, IDH2, SPRY1, HEXB, CLDN11, ARNT,
BMP1, DAND5, GADD45B, TNFSF11
